Organism: Danio rerio
Source: FishEnrichr library Phenotype GeneRIF Predicted zscore
Set type: genes predicted for the term from their co-expression with genes already linked to it

Genes (89):
- akt2 (AKT serine/threonine kinase 2)
- alcama (activated leukocyte cell adhesion molecule a)
- alcamb (activated leukocyte cell adhesion molecule b)
- amotl2a (angiomotin like 2a)
- angptl2b (angiopoietin like 2b)
- bmp10 (bone morphogenetic protein 10)
- bms1 (BMS1 ribosome biogenesis factor)
- boc (BOC cell adhesion associated, oncogene regulated)
- cav1 (caveolin 1)
- cdh2 (cadherin 2, type 1, N-cadherin (neuronal))
- cdon (cell adhesion associated, oncogene regulated)
- cdx4 (caudal type homeobox 4)
- cmlc1 (cardiac myosin light chain-1)
- col18a1a (collagen type XVIII alpha 1 chain a)
- creb3l2 (cAMP responsive element binding protein 3 like 2)
- cyp2aa9 (cytochrome P450, family 2, subfamily AA, polypeptide 9)
- dlx3b (distal-less homeobox 3b)
- dtnba (dystrobrevin, beta a)
- dusp6 (dual specificity phosphatase 6)
- ednraa (endothelin receptor type Aa)
- efnb2b (ephrin B2b)
- ephb4a (eph receptor B4a)
- ephb4b (eph receptor B4b)
- fbn3 (fibrillin 3)
- fgf3 (fibroblast growth factor 3)
- fgfrl1a (fibroblast growth factor receptor like 1a)
- flncb (filamin C, gamma b (actin binding protein 280))
- foxc1a (forkhead box C1a)
- frem1b (Fras1 related extracellular matrix 1b)
- fzd2 (frizzled class receptor 2)
- fzd7a (frizzled class receptor 7a)
- gas6 (growth arrest specific 6)
- gata5 (GATA binding protein 5)
- gata6 (GATA binding protein 6)
- gnrh3 (gonadotropin-releasing hormone 3)
- gpc4 (glypican 4)
- gpib (glucose-6-phosphate isomerase b)
- hoxb1a (homeobox B1a)
- hspb7 (heat shock protein family B (small) member 7)
- igf2bp1 (insulin like growth factor 2 mRNA binding protein 1)
- isl2a (ISL LIM homeobox 2a)
- ism1 (isthmin 1)
- jam3b (junctional adhesion molecule 3b)
- kcnh6a (potassium voltage-gated channel subfamily H member 6a)
- krt8 (keratin 8)
- lama5 (laminin subunit alpha 5)
- lamb1a (laminin subunit beta 1a)
- lfng (LFNG O-fucosylpeptide 3-beta-N-acetylglucosaminyltransferase)
- lrrc39 (leucine rich repeat containing 39)
- mcamb (melanoma cell adhesion molecule b)
- meox1 (mesenchyme homeobox 1)
- mmp15b (matrix metallopeptidase 15b)
- msrb3 (methionine sulfoxide reductase B3)
- mvp (major vault protein)
- myf5 (myogenic factor 5)
- myh10 (myosin, heavy chain 10, non-muscle)
- mylk3 (myosin light chain kinase 3)
- naca (nascent polypeptide associated complex subunit alpha)
- net1 (neuroepithelial cell transforming 1)
- nppa (natriuretic peptide A)
- nppb (natriuretic peptide B)
- pard6gb (par-6 family cell polarity regulator gamma b)
- pes1 (pescadillo ribosomal biogenesis factor 1)
- plod1a (procollagen-lysine, 2-oxoglutarate 5-dioxygenase 1a)
- popdc2 (popeye domain cAMP effector 2)
- ppp2r3a (protein phosphatase 2, regulatory subunit B'', alpha)
- rax (retina and anterior neural fold homeobox)
- rbm24a (RNA binding motif protein 24a)
- rnf207b (ring finger protein 207b)
- rock2a (rho-associated, coiled-coil containing protein kinase 2a)
- rps19 (ribosomal protein S19)
- sec31a (SEC31 homolog A, COPII coat complex component)
- sfrp5 (secreted frizzled-related protein 5)
- six3b (SIX homeobox 3b)
- slit3 (slit homolog 3 (Drosophila))
- smad1 (SMAD family member 1)
- smo (smoothened, frizzled class receptor)
- sox21a (SRY-box transcription factor 21a)
- sulf1 (sulfatase 1)
- tbx20 (T-box transcription factor 20)
- tgfb3 (transforming growth factor, beta 3)
- tnnt2a (troponin T type 2a (cardiac))
- unc45b (unc-45 myosin chaperone B)
- vclb (vinculin b)
- wls (Wnt ligand secretion mediator)
- wnt5b (wingless-type MMTV integration site family, member 5b)
- yap1 (Yes1 associated transcriptional regulator)
- ybx1 (Y box binding protein 1)
- zeb1b (zinc finger E-box binding homeobox 1b)

Gene set: muscle organ morphogenesis
